Organism: Homo sapiens
Source: Harmonizome dataset GO Molecular Function Annotations 2023
Set type: molecular function
Association: gene-molecular function associations from curated gene annotations
Measurement: association by literature curation

Genes (184):
MYRIP, MYO9B, PHACTR4, DMD, FLNB, ALDOA, EPS8L1, LCP1, PACRG, ARPC1A, SPTBN2, MYO1F, PRSS8, DBN1, TNNI3, MAEA, MTSS2, GIPC1, RDX, TMSB4X, P4HB, MRTFA, EPS8L3, COTL1, KLHL2,
CCDC88A, FHL3, FERMT2, SPTBN4, LRRC27, TWF1, DBNL, SSH3, SPTBN5, EPS8L2, MICAL2, ABITRAM, DAG1, SHROOM2, PDLIM7, FLII, KIF18A, MYH9, PIP, ANG, CACNA1A, BCL7B, TNNT3, ANLN, PFN1,
KCNMA1, PDLIM4, MSN, MICAL1, PTK2, ADD2, TNNC2, TRPV4, FMN2, TMSB15A, PHACTR1, VCL, EZR, ABRA, PRICKLE4, PDLIM2, DMTN, TMOD1, PDLIM3, RUSC1, ACTN4, TMSB4Y, MICAL3, GBA1LP, SPEF1,
VASH2, MYO6, SLC6A2, SPTBN1, TNNI2, SMTN, NCALD, UTRN, GCSAM, CEACAM1, PARVB, SORBS1, LDB3, MYL4, PARVA, TLN2, TPM1, LIMA1, GAS2L3, PLEKHG3, MYL2, MLPH, FSCN1, SYNPO2L, MYL3,
CORO2B, MYOZ3, EMD, MYO19, MACF1, TLNRD1, HNRNPU, NOD2, AVIL, PHACTR3, CNN2, MAP1A, GBP1, ABL1, MAP1B, MAPT, TPM2, PRKN, PARVG, CGN, MSRB1, CORO1A, CDK5R2, MEFV, FHDC1,
PFN4, MYOZ1, FSCN2, PDLIM5, PRKCE, CAPZB, EPS8, CALD1, FXYD5, MTSS1, NF2, TNNT2, NRAP, GSN, ITGB1, MYH10, CAPZA1, PFN3, MSRB2, VASH1, MAP1S, PDLIM1, PHACTR2, ABLIM1, ALKBH4,
CCR5, IQGAP2, COBL, SSH1, SYNE1, SYNPO2, SNCA, SPTB, NOS3, SCIN, LMOD2, PLEKHH2, LRRC10, KLHL1, PPP1R42, CXCR4, SPATA32, SSH2, SYNPO, PAWR, VPS16, TWF2, MYOZ2, SPTAN1, ADD1,
ADCY8, SYNE2, CORO7, TMSB10, LRRK2, ABL2, PFN2, SERPINB8, LMOD3

Gene set: actin binding
Interacting selectively and non-covalently with monomeric or multimeric forms of actin, including actin filaments. (Gene Ontology, GO_0003779)
Link: http://amigo.geneontology.org/amigo/term/GO:0003779
